Organism: Arabidopsis thaliana
Source: Gene Ontology annotations
Aspect: cellular component
Evidence codes: IBA biological aspect of ancestor

Genes annotated directly: part of, IBA (8):
AT3G13930, BCE2, AT5G34780, AT1G21400, DIN4, AT1G54220, BCDH BETA1, AT5G09300

GO term: branched-chain alpha-ketoacid dehydrogenase complex
A multi-enzyme complex that catalyzes the oxidative decarboxylation of branched-chain alpha-ketoacids derived from L-leucine, L-isoleucine, and L-valine to branched-chain acyl-CoAs. The complex comprises multiple copies of three enzymes referred to as E1, E2 and E3: branched-chain alpha-ketoacid dehydrogenase (E1, a heterotetramer of two alpha and two beta subunits), dihydrolipoyl transacylase (E2), and dihydrolipoamide dehydrogenase (E3). Additional proteins may also be present.
Identifier: GO:0160157
Synonyms: BCKD complex; BKDH complex
Parent terms: is a alpha-ketoacid dehydrogenase complex; is a transferase complex
